Organism: Mus musculus
Source: Enrichr library MGI Mammalian Phenotype Level 4 2024
Set type: genes associated with a phenotype
Resource: http://www.informatics.jax.org/

Genes (16):
Actn4 Cdkn1c Cdkn2c Chd2 Clu Crim1 Esr1 Fas Fras1 Gne Magi2 Nphs2 Prdx6 Ptgs2 Rrm2b Scgb1a1

Gene set: Cortical Renal Glomerulopathies MP:0000523
